Organism: Homo sapiens
Source: Gene Ontology annotations
Aspect: molecular function
Evidence codes: IDA direct assay; IMP mutant phenotype; ISS sequence or structural similarity

Genes annotated directly (4):
- AKR7A3 (aldo-keto reductase family 7 member A3): enables, ISS
- GMDS (GDP-mannose 4,6-dehydratase): enables, IDA PMID:9525924
- HSD17B1 (hydroxysteroid 17-beta dehydrogenase 1): enables, IMP PMID:9525918
- ME3 (malic enzyme 3): enables, IDA PMID:7818469

GO term: NADP+ binding
Binding to the oxidized form, NADP+, of nicotinamide-adenine dinucleotide phosphate, a coenzyme involved in many redox and biosynthetic reactions.
Identifier: GO:0070401
Synonyms: NADP (oxidized) binding; oxidized NADP binding; oxidized nicotinamide adenine dinucleotide phosphate binding
Parent terms: is a anion binding; is a NADP binding
